Organism: Arabidopsis thaliana
Source: Gene Ontology annotations
Aspect: biological process
Evidence codes: IBA biological aspect of ancestor; IDA direct assay; IEA electronic annotation

Genes annotated directly (7):
- GPT2 (glucose-6-phosphate/phosphate translocator 2): involved in, IDA PMID:15722468
- AT5G17630 (Nucleotide/sugar transporter family protein): involved in, IDA PMID:11842155
- GPT1 (glucose 6-phosphate/phosphate translocator 1): involved in, IDA PMID:15722468
- AT4G03950 (Nucleotide/sugar transporter family protein): involved in, IEA
- CUE1 (Glucose-6-phosphate/phosphate translocator-like protein): involved in, IBA
- APE2 (Glucose-6-phosphate/phosphate translocator-like protein): involved in, IDA PMID:12472685
- PPT2 (phosphoenolpyruvate (pep)/phosphate translocator 2): involved in, IBA

GO term: triose phosphate transmembrane transport
The process in which triose phosphate (glyceraldehyde 3-phosphate) is transported across a membrane. Glyceraldehyde 3-phosphate is any organic three carbon compound phosphate ester.
Identifier: GO:0035436
Synonyms: triose phosphate membrane transport
Parent terms: is a triose phosphate transport; is a transmembrane transport
